Organism: Mus musculus
Source: MSigDB 2026.2.Mm, GO biological process

Members (23):
Ahr Akt3 Atp7a Cdk4 Edn1 Ep300 Hsp90aa1 Hsp90ab1 Kdm6a Map3k7 Mitf Ogt Opcml Plcg1 Prkd1 Prr16 Rapgef3 Rb1cc1 Ret Slc26a5 Smarca4 Src Trp73

Gene list: GOBP_POSITIVE_REGULATION_OF_CELL_SIZE
positive regulation of cell size
Exact source: GO:0045793
